GO term: regulation of protein localization to cell surface
Species: Gallus gallus
Database: Gene Ontology annotations
Description: Any process that modulates the frequency, rate or extent of protein localization to the cell surface.
Identifier: GO:2000008
Synonyms: regulation of protein localisation at cell surface; regulation of protein localization at cell surface
Parent terms: is a regulation of protein localization
Regulates: regulates protein localization to cell surface
Child terms with annotated genes: negative regulation of protein localization to cell surface (8); positive regulation of protein localization to cell surface (8)
Aspect: biological process
Evidence codes: IEA electronic annotation

Genes annotated directly (2):
- EGF (epidermal growth factor): involved in, IEA
- CTNNB1 (catenin beta 1): involved in, IEA

Further genes annotated to more specific terms (15):
- RIC3 (RIC3 acetylcholine receptor chaperone)
- SNX33 (sorting nexin 33)
- ARF6 (ADP ribosylation factor 6)
- TAX1BP3 (Tax1 binding protein 3)
- A0A8V0YI43
- COMMD1 (copper metabolism domain containing 1)
- MAP1A (microtubule associated protein 1A)
- ACTN2 (actinin alpha 2)
- PICALM (phosphatidylinositol binding clathrin assembly protein)
- GPD1L (glycerol-3-phosphate dehydrogenase 1 like)
- HSP90AB1 (heat shock protein 90 alpha family class B member 1)
- SEMA3A (semaphorin 3A)
- GOPC (golgi associated PDZ and coiled-coil motif containing)
- TM2D3 (TM2 domain containing 3)
- CACHD1 (cache domain containing 1)
